Organism: Aspergillus nidulans FGSC A4
Source: Gene Ontology annotations
Aspect: molecular function
Evidence codes: IBA biological aspect of ancestor; IEA electronic annotation

Genes annotated directly (1):
- ANIA_01986 (ferroxidase): enables, IBA; IEA

Genes annotated directly: enables, IEA (9):
- ANIA_00764 (intradiol ring-cleavage dioxygenase)
- ANIA_04203 (intradiol ring-cleavage dioxygenase)
- ANIA_04532 (intradiol ring-cleavage dioxygenase)
- ANIA_05328 (intradiol ring-cleavage dioxygenase)
- ANIA_07161 (intradiol ring-cleavage dioxygenase)
- ANIA_07946 (uncharacterized protein)
- ANIA_08566 (putative catechol dioxygenase)
- ANIA_08998 (intradiol ring-cleavage dioxygenase)
- ANIA_09363 (intradiol ring-cleavage dioxygenase)

GO term: ferric iron binding
Binding to a ferric iron ion, Fe(III).
Identifier: GO:0008199
Parent terms: is a iron ion binding
